Organism: Homo sapiens
Source: miEAA, NPInter mature

microRNAs (19):
hsa-miR-136-3p, hsa-miR-145-3p, hsa-miR-15a-3p, hsa-miR-15b-3p, hsa-miR-16-1-3p, hsa-miR-195-3p, hsa-miR-19a-3p, hsa-miR-19b-1-5p, hsa-miR-19b-2-5p, hsa-miR-27b-3p, hsa-miR-424-3p, hsa-miR-4279, hsa-miR-455-3p, hsa-miR-497-3p, hsa-miR-507, hsa-miR-5195-3p, hsa-miR-543, hsa-miR-557, hsa-miR-6838-5p

microRNA set: KIAA0319L
